Phenotype: adult tracheal system
Species: Drosophila melanogaster
Database: FlyBase phenotype annotations (phenotypic class, or the anatomical structure affected)
Description: Tracheal system of the adult. It retains the same basic pattern of the larval tracheal system, except for the presence of air sacs and the disappearance of the last tracheal segment. It is composed of nine tracheal metameres.
Identifier: FBbt:00003037
Parent terms: is a tracheal system; part of adult
Child terms with annotated genes: adult tracheal section (8); adult spiracle (3)

Genes whose perturbation gives this phenotype (3):
- kst (karst): kst<1>; kst<B1-14.1>; kst<2>
- Upf1 (Upf1 RNA helicase): Upf1<13D> (somatic clone) PMID:17196039; Upf1<26A> (somatic clone) PMID:17196039
- Upf2 (Upf2): Upf2<14J> (somatic clone) PMID:17196039

Further genes annotated to more specific terms (11):
- ct (cut)
- dpy (dumpy)
- Egfr (Epidermal growth factor receptor)
- jing (jing)
- LanA (Laminin A)
- mys (myospheroid)
- pch (parched)
- pio (piopio)
- scb (scab)
- Sdc (Syndecan)
- wg (wingless)
